RP4-671G15.3
Homo sapiens, miEAA, NPInter mature

microRNAs (4):
- hsa-miR-106a-3p
- hsa-miR-299-3p
- hsa-miR-488-3p
- hsa-miR-655-3p
